Organism: Homo sapiens
Source: Harmonizome dataset Pathway Commons Protein-Protein Interactions
Set type: interacting protein
Association: protein-protein associations from low-throughput or high-throughput protein-protein interaction data
Measurement: association by data aggregation

Genes (11):
- CBLB (Cbl proto-oncogene B)
- CDC37 (cell division cycle 37, HSP90 cochaperone)
- COL11A2 (collagen type XI alpha 2 chain)
- COL1A1 (collagen type I alpha 1 chain)
- COL3A1 (collagen type III alpha 1 chain)
- ELAVL1 (ELAV like RNA binding protein 1)
- HSP90AA1 (heat shock protein 90 alpha family class A member 1)
- HSP90AB1 (heat shock protein 90 alpha family class B member 1)
- SHC1 (SHC adaptor protein 1)
- SRC (SRC proto-oncogene, non-receptor tyrosine kinase)
- UBC (ubiquitin C)

Gene set: DDR2
discoidin domain receptor tyrosine kinase 2. Receptor tyrosine kinases (RTKs) play a key role in the communication of cells with their microenvironment. These molecules are involved in the regulation of cell growth, differentiation, and metabolism. In several cases the biochemical mechanism by which RTKs transduce signals across the membrane has been shown to be ligand induced receptor oligomerization and subsequent intracellular phosphorylation. This autophosphorylation leads to phosphorylation of cytosolic targets as well as association with other molecules, which are involved in pleiotropic effects of signal transduction. RTKs have a tripartite structure with extracellular, transmembrane, and cytoplasmic regions. This gene encodes a member of a novel subclass of RTKs and contains a distinct extracellular region encompassing a factor VIII-like domain. Alternative splicing in the 5' UTR results in multiple transcript variants encoding the same protein. [provided by RefSeq, Jul 2008] (NCBI Entrez Gene Database, 4921)
Link: http://www.ncbi.nlm.nih.gov/gene/4921
